# positive regulation of gene expression via CpG island demethylation (GO:0044029)

Organism: Homo sapiens
Source: miEAA, GO Annotations indirect mature

microRNAs (91):
- hsa-miR-4731-5p
- hsa-miR-6720-5p
- hsa-miR-6085
- hsa-miR-124-3p
- hsa-miR-4475
- hsa-miR-4439
- hsa-miR-3184-5p
- hsa-miR-1827
- hsa-miR-7515
- hsa-miR-128-1-5p
- hsa-miR-6133
- hsa-miR-3942-3p
- hsa-miR-6770-5p
- hsa-miR-4476
- hsa-miR-6746-5p
- hsa-miR-4534
- hsa-miR-1227-5p
- hsa-miR-8080
- hsa-miR-7854-3p
- hsa-miR-484
- hsa-miR-922
- hsa-miR-6799-5p
- hsa-miR-6847-5p
- hsa-miR-8052
- hsa-miR-128-2-5p
- hsa-miR-6873-5p
- hsa-miR-6813-5p
- hsa-miR-134-5p
- hsa-miR-1236-5p
- hsa-miR-4516
- hsa-miR-4510
- hsa-miR-3164
- hsa-miR-3136-5p
- hsa-miR-6855-3p
- hsa-miR-3179
- hsa-miR-6820-3p
- hsa-miR-759
- hsa-miR-6512-3p
- hsa-miR-125a-5p
- hsa-miR-8082
- hsa-miR-4802-5p
- hsa-miR-3154
- hsa-miR-3199
- hsa-miR-5703
- hsa-miR-3612
- hsa-miR-4257
- hsa-miR-3180-5p
- hsa-miR-196b-3p
- hsa-miR-3118
- hsa-miR-6129
- hsa-miR-4728-5p
- hsa-miR-4755-3p
- hsa-miR-423-5p
- hsa-miR-6876-5p
- hsa-miR-4443
- hsa-miR-6851-5p
- hsa-miR-5586-3p
- hsa-miR-6762-5p
- hsa-miR-4515
- hsa-miR-6849-3p
- hsa-miR-6785-5p
- hsa-miR-6127
- hsa-miR-4457
- hsa-miR-3202
- hsa-miR-4739
- hsa-miR-1321
- hsa-miR-4513
- hsa-miR-6761-5p
- hsa-miR-6878-5p
- hsa-miR-6781-5p
- hsa-miR-4434
- hsa-miR-6857-3p
- hsa-miR-4717-5p
- hsa-miR-6130
- hsa-miR-16-5p
- hsa-miR-4505
- hsa-miR-30d-3p
- hsa-miR-92a-3p
- hsa-miR-650
- hsa-miR-7855-5p
- hsa-miR-2467-3p
- hsa-miR-30e-3p
- hsa-miR-3689d
- hsa-miR-4688
- hsa-miR-149-3p
- hsa-miR-762
- hsa-miR-5787
- hsa-miR-6883-5p
- hsa-miR-30a-3p
- hsa-miR-4756-5p
- hsa-miR-6845-5p
